Organism: Gallus gallus
Source: miEAA, miRTarBase mature

microRNAs (1):
gga-miR-181a-5p

microRNA set: MYBL1
